Gene set: cd22
Species: Homo sapiens
Database: Harmonizome dataset GeneRIF Biological Term Annotations
Description: CD22 molecule.  (NCBI Entrez Gene Database, 933)
Set type: biological term
Association: gene-biological term associations from literature-supported statements describing functions of genes
Measurement: association by literature curation

Genes (10):
- CD5 (CD5 molecule)
- CD24 (CD24 molecule)
- AAA1 (aortic aneurysm, familial abdominal 1)
- CST3 (cystatin C)
- SH2D1A (SH2 domain containing 1A)
- CD22 (CD22 molecule)
- PTPRC (protein tyrosine phosphatase receptor type C)
- CD19 (CD19 molecule)
- MS4A1 (membrane spanning 4-domains A1)
- CD33 (CD33 molecule)
